Phenotype: abolished nucleosome-dependent ATPase activity
Species: Schizosaccharomyces pombe
Database: PomBase single-locus phenotype annotations
Description: A molecular function phenotype in which nucleosome-dependent ATPase activity is absent.
Identifier: FYPO:0005520
Synonyms: nucleosome-dependent ATPase activity abolished
Parent terms: is a abolished catalytic activity; is a abnormal nucleosome-dependent ATPase activity

Genes whose perturbation gives this phenotype (1):
- hrp3 (CHD family chromatin remodeller Hrp3): hrp3-K406A (amino_acid_mutation, Not assayed or wild type, Enzyme assay data) PMID:22990236
